# GO0045956 positive regulation of calcium ion dependent exocytosis

Organism: Mus musculus
Source: miEAA, miRWalk GO mature

microRNAs (12):
- mmu-miR-136-5p
- mmu-miR-149-5p
- mmu-miR-15a-5p
- mmu-miR-19b-3p
- mmu-miR-26a-5p
- mmu-miR-301b-3p
- mmu-miR-340-5p
- mmu-miR-34b-5p
- mmu-miR-362-5p
- mmu-miR-541-5p
- mmu-miR-758-3p
- mmu-miR-7b-5p
